Organism: Mus musculus
Source: Gene Ontology annotations
Aspect: biological process
Evidence codes: ISO sequence orthology

Genes annotated directly (1):
- Tnf (tumor necrosis factor): acts upstream of, ISO

GO term: positive regulation of interleukin-33 production
Any process that activates or increases the frequency, rate or extent of interleukin-33 production.
Identifier: GO:0150129
Parent terms: is a positive regulation of cytokine production; is a regulation of interleukin-33 production
Regulates: positively regulates interleukin-33 production
